Organism: Homo sapiens
Source: Harmonizome dataset DISEASES Text-mining Gene-Disease Association Evidence Scores
Set type: disease
Association: gene-disease associations from automated text-mining of biomedical literature
Measurement: association by text-mining

Genes (18):
- CTNNB1 (catenin beta 1)
- EPM2A (EPM2A glucan phosphatase, laforin)
- CALD1 (caldesmon 1)
- MUC6 (mucin 6, oligomeric mucus/gel-forming (gene/pseudogene))
- KRT14 (keratin 14)
- KRT8 (keratin 8)
- MKI67 (marker of proliferation Ki-67)
- MUC2 (mucin 2, oligomeric mucus/gel-forming)
- KRT5 (keratin 5)
- PIK3CA (phosphatidylinositol-4,5-bisphosphate 3-kinase catalytic subunit alpha)
- FGFR2 (fibroblast growth factor receptor 2)
- MUC5B (mucin 5B, oligomeric mucus/gel-forming)
- KRT20 (keratin 20)
- MUC1 (mucin 1, cell surface associated)
- KRT7 (keratin 7)
- MSH2 (mutS homolog 2)
- CDKN1A (cyclin dependent kinase inhibitor 1A)
- MLH1 (mutL homolog 1)

Gene list: atypical polypoid adenomyoma
